Organism: Mus musculus
Source: DIANA-TarBase v9

Targets supported by HITS-CLIP (13):
- Adnp (activity-dependent neuroprotective protein)
- Atg9a (autophagy related 9A)
- C2cd5 (C2 calcium-dependent domain containing 5)
- Gm20716 (predicted gene 20716)
- Itpr2 (inositol 1,4,5-triphosphate receptor 2)
- Metap2 (methionine aminopeptidase 2)
- Mms22l (MMS22-like, DNA repair protein)
- Oxr1 (oxidation resistance 1)
- Ptbp3 (polypyrimidine tract binding protein 3)
- Ranbp2 (RAN binding protein 2)
- Stx6 (syntaxin 6)
- Trp53inp1 (transformation related protein 53 inducible nuclear protein 1)
- Tspyl3 (TSPY-like 3)

microRNA: rco-miR397
